Organism: Homo sapiens
Source: Gene Ontology annotations
Aspect: biological process
Further genes annotated only to more specific terms: 349
Evidence codes: IBA biological aspect of ancestor; IC inferred by curator; IDA direct assay; IEA electronic annotation; IGI genetic interaction; IMP mutant phenotype; ISS sequence or structural similarity

Genes annotated directly (16):
- CATIP (ciliogenesis associated TTC17 interacting protein): involved in, IMP PMID:24475127; IBA
- CCDC32 (coiled-coil domain containing 32): involved in, ISS; IBA
- CCDC39 (coiled-coil domain 39 molecular ruler complex subunit): involved in, IC PMID:26387594
- CCDC40 (coiled-coil domain 40 molecular ruler complex subunit): involved in, IC PMID:26387594
- CEP78 (centrosomal protein 78): involved in, IMP PMID:27588451; IMP PMID:34259627; ISS; IBA; 1 more
- CFAP126 (cilia and flagella associated protein 126): involved in, ISS; IBA
- CFAP61 (cilia and flagella associated protein 61): involved in, ISS
- DRC4 (dynein regulatory complex subunit 4): involved in, IC PMID:26387594
- MARK4 (microtubule affinity regulating kinase 4): involved in, IGI with ODF2 PMID:23400999
- NHERF1 (NHERF family PDZ scaffold protein 1): involved in, IEA; ISS (occurs in ependyma; occurs in brain; part of plasma membrane organization; part of maintenance of epithelial cell apical/basal polarity) PMID:25775275
- ODF2 (outer dense fiber of sperm tails 2): involved in, IGI with MARK4 PMID:23400999
- PKD2 (polycystin 2, transient receptor potential cation channel): acts upstream of or within, IMP PMID:28154160
- ROPN1 (rhophilin associated tail protein 1): involved in, ISS
- ROPN1B (rhophilin associated tail protein 1B): involved in, ISS
- TTC17 (tetratricopeptide repeat domain 17): involved in, IMP PMID:24475127; IBA
- TTC29 (tetratricopeptide repeat domain 29): involved in, IDA PMID:31735292; IDA PMID:31735294

Genes annotated directly: involved in, IBA (9):
ARMC2, CIMAP3, DRC9, FAM161A, FAM161B, KIFAP3, MNS1, TSGA10IP, WDPCP

Genes annotated directly: involved in, IEA (4):
IFT172, PRICKLE1, RTTN, WDR19

GO term: cilium organization
A process that is carried out at the cellular level which results in the assembly, arrangement of constituent parts, or disassembly of a cilium, a specialized eukaryotic organelle that consists of a filiform extrusion of the cell surface. Each cilium is bounded by an extrusion of the cytoplasmic membrane, and contains a regular longitudinal array of microtubules, anchored basally in a centriole.
Identifier: GO:0044782
Synonyms: microtubule-based flagellum organization
Parent terms: is a organelle organization; is a plasma membrane bounded cell projection organization
Child terms with annotated genes: ciliary basal body organization (4); intraciliary transport (54); cilium assembly (342); cilium disassembly (6)
